C-5 sterol desaturase activity
Aspergillus nidulans FGSC A4, Gene Ontology annotations

Catalysis of the reaction: 5,7,24(28)-ergostatrienol + O2 + NADPH = 5,7,22,24(28)-ergostatetraenol + 2 H2O + NADP+.

Identifier: GO:0000248
Synonyms: sterol-C5-desaturase activity
Parent terms: is a sterol desaturase activity
Aspect: molecular function
Evidence codes: IBA biological aspect of ancestor

Genes annotated directly (2):
- ANIA_03638 (sterol desaturase family protein): enables, IBA
- ANIA_06506 (sterol desaturase family protein): enables, IBA
